Set: PMC4335056-pone.0116726.s005.xlsx-TX100 NOT X-ChIP QE-GENE Official Symbol NR4A2
Species: Homo sapiens
Database: Enrichr library Rummagene transcription factors
Study: PMC4335056
Set type: gene sets mined from supplementary tables of open-access papers
Resource: https://rummagene.com/

Genes (86):
ACOT1, WARS2, HSP90AB3P, UBA1, SMC4, HDHD5, ADD1, EIF4G1, CSE1L, MYH9, TCP1, MAP4, CAP1, CCT7, PSMD3, SND1, HSP90AA4P, MTHFD1, AKR7A3, VARS1, CCT5, EEF2, ATP5F1A, RPL11, ETFDH,
VCL, HSPH1, CCT2, EIF3A, PFKP, HSP90AB1, CAND1, EPRS1, PPP2R1A, DPYSL3, IQGAP1, AHCY, LDHB, PSMD7, ACOT2, COPS4, NME1-NME2, NSF, FKBP4, GSR, ATIC, PSMD11, CAPZB, NUDT19, CFL1,
LRRC47, FASN, XPNPEP3, HSP90AA1, PDE12, NME2P1, SDHB, CAD, PPA1, TKT, NME2, CDK1, ACLY, UQCRC2, PRKDC, PSMD1, YWHAQ, IARS1, PFDN2, DBN1, AKR7A2, PDCD6IP, TPI1, KCTD12, NSUN2,
PGD, PSMC6, PLS3, EIF2S1, PGK1, IMPDH2, RPS13, AKR7L, DYNC1H1, ATP2A2, CCT3
